Organism: Homo sapiens
Source: miEAA, TransmiR Transcription factors precursor

microRNAs (142):
hsa-let-7f-2, hsa-mir-10392, hsa-mir-10396a, hsa-mir-1184-1, hsa-mir-12136, hsa-mir-1229, hsa-mir-1236, hsa-mir-1248, hsa-mir-1255b-2, hsa-mir-1262, hsa-mir-1271, hsa-mir-1277, hsa-mir-1278, hsa-mir-128-1, hsa-mir-1285-1, hsa-mir-1288, hsa-mir-1302-10, hsa-mir-1304, hsa-mir-1306, hsa-mir-146a, hsa-mir-146b, hsa-mir-1471, hsa-mir-1538, hsa-mir-15b, hsa-mir-16-2,
hsa-mir-1908, hsa-mir-191, hsa-mir-1914, hsa-mir-21, hsa-mir-30c-1, hsa-mir-30e, hsa-mir-3115, hsa-mir-3130-2, hsa-mir-3142, hsa-mir-3143, hsa-mir-3144, hsa-mir-3165, hsa-mir-3184, hsa-mir-3193, hsa-mir-32, hsa-mir-324, hsa-mir-3611, hsa-mir-3614, hsa-mir-3618, hsa-mir-3648-2, hsa-mir-3667, hsa-mir-3675, hsa-mir-3678, hsa-mir-3912, hsa-mir-3939,
hsa-mir-3944, hsa-mir-423, hsa-mir-425, hsa-mir-4258, hsa-mir-4326, hsa-mir-4425, hsa-mir-4438, hsa-mir-4470, hsa-mir-4482, hsa-mir-4485, hsa-mir-4503, hsa-mir-4512, hsa-mir-4515, hsa-mir-4519, hsa-mir-4521, hsa-mir-4523, hsa-mir-4530, hsa-mir-4638, hsa-mir-4639, hsa-mir-4642, hsa-mir-4655, hsa-mir-4706, hsa-mir-4726, hsa-mir-4727, hsa-mir-4734,
hsa-mir-4738, hsa-mir-4741, hsa-mir-4748, hsa-mir-4750, hsa-mir-4753, hsa-mir-4756, hsa-mir-4771-2, hsa-mir-4779, hsa-mir-4781, hsa-mir-4782, hsa-mir-4796, hsa-mir-5009, hsa-mir-5087, hsa-mir-5091, hsa-mir-5094, hsa-mir-548aw, hsa-mir-548b, hsa-mir-548l, hsa-mir-548p, hsa-mir-5572, hsa-mir-568, hsa-mir-5690, hsa-mir-5697, hsa-mir-5706, hsa-mir-606,
hsa-mir-6077, hsa-mir-609, hsa-mir-619, hsa-mir-629, hsa-mir-638, hsa-mir-647, hsa-mir-6516, hsa-mir-658, hsa-mir-663a, hsa-mir-6732, hsa-mir-6747, hsa-mir-6755, hsa-mir-6759, hsa-mir-6764, hsa-mir-6766, hsa-mir-6776, hsa-mir-6779, hsa-mir-6780b, hsa-mir-6783, hsa-mir-6793, hsa-mir-6797, hsa-mir-6802, hsa-mir-6803, hsa-mir-6804, hsa-mir-6806,
hsa-mir-6825, hsa-mir-6834, hsa-mir-6843, hsa-mir-6857, hsa-mir-6859-3, hsa-mir-6873, hsa-mir-6878, hsa-mir-7-1, hsa-mir-7111, hsa-mir-762, hsa-mir-766, hsa-mir-802, hsa-mir-8072, hsa-mir-933, hsa-mir-937, hsa-mir-98, hsa-mir-9851

microRNA set: ZBTB33
